Compounds and their targets, Probes & Drugs
Organism: Homo sapiens

PD194310: AMPC (inhibitor; covalent)
PD194314: AMPC (inhibitor; covalent)
PD194317: AMPC (inhibitor; covalent)
PD194318: AMPC (inhibitor; covalent)
PD194319: AMPC (inhibitor; covalent)
PD194491: AMPC (inhibitor; covalent)
PD194498: AMPC (inhibitor; covalent)
PD194500: AMPC (inhibitor; covalent)
PD194512: AMPC (inhibitor; covalent)
PD194549: AMPC (inhibitor; covalent)
PD194772: AMPC (inhibitor; covalent)
PD194808: AMPC (inhibitor; covalent)
PD194951: AMPC (inhibitor; covalent)
PD194979: AMPC (inhibitor; covalent)
PD194983: AMPC (inhibitor; covalent)
PD194985: AMPC (inhibitor; covalent)
PD195052: AMPC (inhibitor; covalent)
PD195269: AMPC (inhibitor; covalent)
PD195446: AMPC (inhibitor; covalent)
PD195449: AMPC (inhibitor; covalent)
PD239899: AMPC (inhibitor; covalent)
PD132436: AMPC (inhibitor; covalent); BLA(BEL1) (inhibitor; covalent)
PD036794: AMPC (inhibitor; covalent); BLACTX-M-9A (inhibitor; covalent); FOX-4 (inhibitor; covalent)
PD193122: AMPC (inhibitor; covalent; biochemical pActivity 10.3)
PD007916: AMPC (inhibitor; covalent; biochemical pActivity 5.38); BLAZ (inhibitor)
PD194092: AMPC (inhibitor; covalent; biochemical pActivity 5.4)
PD194078: AMPC (inhibitor; covalent; biochemical pActivity 5.46)
PD007352: AMPC (inhibitor; covalent; biochemical pActivity 5.54); BLAZ (inhibitor)
PD194087: AMPC (inhibitor; covalent; biochemical pActivity 6.0)
PD194913: AMPC (inhibitor; covalent; biochemical pActivity 6.22)
PD194287: AMPC (inhibitor; covalent; biochemical pActivity 6.82); BLAZ (biochemical pActivity 5.17); BLA (inhibitor; covalent)
PD007576: AMPC (inhibitor; covalent; biochemical pActivity 7.1); BLA (biochemical pActivity 4.24)
Purine Riboside-5'-Monophosphate: AMPD1 (biochemical pActivity 5.19); TAS1R1 (biochemical pActivity 4.7); TAS1R3 (biochemical pActivity 4.7)
PD086298: AMPD3 (biochemical pActivity 6.39); AMPD2 (biochemical pActivity 6.39)
COFORMYCIN AGLYCON DERIVATIVE-3: AMPD3 (biochemical pActivity 8.7); AMPD1 (biochemical pActivity 6.3)
PD128588: AMPD3 (cellular pActivity 6.05)
Asperulosidic Acid: AMY2 (biochemical pActivity 4.16)
PD059767: AMY2 (biochemical pActivity 7.12)
PD059731: AMY2 (biochemical pActivity 7.92)
PD059637: AMY2 (inhibitor)
